microRNA set: TPP2
Species: Homo sapiens
Database: miEAA, NPInter mature

microRNAs (8):
- hsa-miR-130a-3p
- hsa-miR-130b-3p
- hsa-miR-19b-1-5p
- hsa-miR-301a-3p
- hsa-miR-301b-3p
- hsa-miR-3666
- hsa-miR-4295
- hsa-miR-454-3p
